# VPS41

Organism: Homo sapiens
Source: Harmonizome dataset Pathway Commons Protein-Protein Interactions
Set type: interacting protein
Association: protein-protein associations from low-throughput or high-throughput protein-protein interaction data
Measurement: association by data aggregation

vacuolar protein sorting 41 homolog (S. cerevisiae). Vesicle mediated protein sorting plays an important role in segregation of intracellular molecules into distinct organelles. Genetic studies in yeast have identified more than 40 vacuolar protein sorting (VPS) genes involved in vesicle transport to vacuoles. This gene encodes the human ortholog of yeast Vps41 protein which is also conserved in Drosophila, tomato, and Arabidopsis. Expression studies in yeast and human indicate that this protein may be involved in the formation and fusion of transport vesicles from the Golgi. Several transcript variants encoding different isoforms have been described for this gene, however, the full-length nature of not all is known. [provided by RefSeq, Jul 2008] (NCBI Entrez Gene Database, 27072)

Genes (156):
UBA52, NCOA3, SURF6, ZNF512B, ZNF638, ACSM2B, GCC2, VPS33A, BCLAF1, EXOSC4, BAIAP2L1, SEMG2, RFC4, DBN1, HNRNPH2, RPL7, NEFH, AP3D1, RPLP0, RPS27L, GTF3C4, GTF3C5, HNRNPCL1, GTF3C2, MYH14,
MRPS15, DOK6, MYH7B, HSPA1B, RBM10, PWP1, UBN1, VPS33B, EXOSC10, TAF1, UBR3, BAZ1A, DDX50, KANK2, COIL, NKRF, SPTBN2, PELP1, RBM28, ZC3HAV1, WNK4, NRIP1, LRRC59, HSP90AA1, NAT10,
ZFP91, HOOK3, MYL6, RPS26, MYO1D, RPL18A, CPT1A, RPL17, CNTRL, APP, NOP56, RPS11, VMAC, SHROOM3, RPS17, SRRM2, POLR1E, GTF3C3, LIMA1, RPS9, MIDEAS, RPS16, MKI67, HOOK1, HSP90AB1,
UBE2U, PTPN23, RPL29, PIP, RFC2, RRP1, NEBL, CSE1L, ZC3H18, ESR2, GNL3, RRP1B, ACTB, ZFR, FXR2, MED4, HOOK2, SENP3, MYH7, UTP20, MYBBP1A, XRCC4, MED17, RIMS2, STK31,
GSN, PTCD3, MLLT1, CGN, RPL10A, LACTB, PKP3, MRPS22, STAU1, RPL36AL, SMARCA5, HSPA8, PURA, RPL7A, MYH4, ESR1, RPS4X, AKAP8, FTSJ3, PURB, RPS3, SPOUT1, MON1B, ZSWIM9, EFTUD2,
TTC21B, VPS16, SMN2, FMR1, AKTIP, EPS15L1, MYH13, RPS25, CWC15, RPS18, UBC, WDR18, RBM14, EIF2A, VIPAS39, RPS13, RFC1, NOLC1, RPL23, MED1, LAS1L, VPS18, PSMD12, RRP12, LAMB1,
H4C6, PPRC1, H2BC12L, MYO1C, POM121, MYLK2

Link: http://www.ncbi.nlm.nih.gov/gene/27072
